Cystic Renal Dysplasia
Homo sapiens, Harmonizome dataset DisGeNET Gene-Disease Associations

Link: https://www.disgenet.org/browser/0/1/0/C1834931
Set type: disease
Association: gene-disease associations curated from genetic association studies
Measurement: genetic association by data aggregation from genome-wide association and other genetic association studies

Genes (12):
- BICC1 (BicC family RNA binding protein 1)
- BMP4 (bone morphogenetic protein 4)
- BMPER (BMP binding endothelial regulator)
- CEP290 (centrosomal protein 290)
- DACH1 (dachshund family transcription factor 1)
- FGFR3 (fibroblast growth factor receptor 3)
- GLIS3 (GLIS family zinc finger 3)
- HNF1B (HNF1 homeobox B)
- MKS1 (MKS transition zone complex subunit 1)
- NEK8 (NIMA related kinase 8)
- PKD1 (polycystin 1, transient receptor potential channel interacting)
- TBX18 (T-box transcription factor 18)
